GO term: dorsal/ventral pattern formation
Species: Xenopus tropicalis
Database: Gene Ontology annotations
Description: The regionalization process in which the areas along the dorsal/ventral axis are established that will lead to differences in cell differentiation. The dorsal/ventral axis is defined by a line that runs orthogonal to both the anterior/posterior and left/right axes. The dorsal end is defined by the upper or back side of an organism. The ventral end is defined by the lower or front side of an organism.
Identifier: GO:0009953
Synonyms: dorsal-ventral pattern formation; dorsoventral pattern formation
Parent terms: is a regionalization
Child terms with annotated genes: dorsal/ventral axis specification (5); determination of dorsal/ventral asymmetry (3); determination of ventral identity (3)
Aspect: biological process
Evidence codes: IBA biological aspect of ancestor; IEA electronic annotation; ISS sequence or structural similarity

Genes annotated directly (7):
- fbxl15 (F-box and leucine-rich repeat protein 15): acts upstream of or within, ISS
- irx1 (iroquois homeobox 1): acts upstream of or within, ISS; IEA
- irx2 (iroquois homeobox 2): acts upstream of or within, ISS; IEA
- irx3 (iroquois homeobox 3): acts upstream of or within, ISS; IEA
- irx4 (iroquois homeobox 4): acts upstream of or within, IEA
- irx5 (iroquois homeobox 5): acts upstream of or within, IEA
- mkx (mohawk homeobox): acts upstream of or within, IEA

Genes annotated directly: involved in, IBA (9):
- acvr1 (activin A receptor type 1)
- acvrl1 (activin A receptor like type 1)
- bmpr1a (bone morphogenetic protein receptor type 1A)
- bmpr1b (bone morphogenetic protein receptor type 1B)
- chrd (chordin, gene 1)
- fgf8 (fibroblast growth factor 8)
- nog (noggin)
- nog2 (noggin 2)
- nog4 (noggin 4)

Further genes annotated to more specific terms (8):
- lrrfip2 (leucine rich repeat (in FLII) interacting protein 2)
- fzd7 (frizzled class receptor 7)
- foxi3.2 (forkhead box I3, gene 2)
- dvl2 (dishevelled segment polarity protein 2)
- aida (axin interactor, dorsalization associated)
- trim36 (tripartite motif containing 36)
- ventx1.2 (VENT homeobox 1, gene 2)
- rspo2 (R-spondin 2)
